Organism: Caenorhabditis elegans
Source: WormBase anatomy annotations
Further genes annotated only to more specific terms: 557

Genes expressed here: enriched, WBPaper00061651 (57):
aip-1 akap-1 B0563.6 C46C2.3 cab-1 casy-1 cdr-4 cho-1 cht-5 cpna-5 dmsr-2 egl-21 egl-3 enpl-1 F22B5.4 flp-19 flp-2 glb-33 glc-3 H23L24.1 hsp-16.2 hsp-16.41 ida-1 ins-1 ins-10
ins-18 ins-25 ins-28 ins-29 K02F2.5 lmd-3 mab-21 mihp-1 nlp-1 nlp-15 nlp-35 nlp-41 nlp-57 nrsn-1 nssp-18 nssp-19 nssp-32 nssp-87 pdf-2 pdi-2 pgal-1 pghm-1 R13H7.2 sbt-1 snt-4
T22F7.4 tyra-3 unc-39 Y43F8B.2 Y53F4B.51 Y57A10C.9 ZK380.6

Structure: AIA
Neuron class of two interneurons with cell bodies situated in the ventral ganglion.
Identifier: WBbt:0006812
Parent terms: is a interneuron
Child terms with annotated genes: AIAR (346); AIAL (604)
